nutrient uptake: decreased rate (glucose)
Saccharomyces cerevisiae S288C, Saccharomyces Genome Database phenotype annotations

Parent terms: is a nutrient uptake: decreased rate

Genes whose perturbation gives this phenotype (5):
- CDC25 (Ras family guanine nucleotide exchange factor CDC25): conditional, classical genetics PMID:8757740
- DHH1 (DExD/H-box ATP-dependent RNA helicase DHH1): null, classical genetics PMID:19183481
- LSM1 (Lsm1p): null, classical genetics PMID:19183481
- OCA5 (Oca5p): null, classical genetics, specific glucose uptake rate reduced to approximately 86% of the value for the wt control PMID:36758548
- PAT1 (deadenylation-dependent mRNA-decapping factor PAT1): null, classical genetics PMID:19183481
